DNA replication origin binding
Arabidopsis thaliana, Gene Ontology annotations

Binding to a DNA replication origin, a unique DNA sequence of a replicon at which DNA replication is initiated and proceeds bidirectionally or unidirectionally.

Identifier: GO:0003688
Parent terms: is a sequence-specific double-stranded DNA binding
Aspect: molecular function
Evidence codes: IBA biological aspect of ancestor; IEA electronic annotation; ISS sequence or structural similarity

Genes annotated directly (2):
- MCM5 (Minichromosome maintenance (MCM2/3/5) family protein): enables, IEA
- ORC2 (origin recognition complex second largest subunit 2): enables, IBA; ISS PMID:16179646

Genes annotated directly: enables, IBA (9):
- CDC45 (cell division cycle 45)
- ORC4 (origin recognition complex subunit 4)
- ORC1A (origin recognition complex 1)
- ORC5 (origin recognition complex protein 5)
- CDC6 (cell division control 6)
- ORC3 (origin recognition complex subunit 3)
- ICU2 (DNA-directed DNA polymerase)
- AT1G07270 (Cell division control, Cdc6)
- ORC1B (origin of replication complex 1B)
